spermatocyte division
Gallus gallus, Gene Ontology annotations

The meiotic divisions undergone by the primary and secondary spermatocytes to produce haploid spermatids.

Identifier: GO:0048137
Synonyms: spermatocyte cell division
Parent terms: is a cell division; part of spermatogenesis
Aspect: biological process
Evidence codes: IBA biological aspect of ancestor

Genes annotated directly (1):
- LOC121106513 (protein TOPAZ1-like): involved in, IBA
